Gene set: Episodic tachypnea
Species: Homo sapiens
Database: Enrichr library DisGeNET
Set type: genes associated with a disease
Resource: https://www.disgenet.org

Genes (22):
AHI1, ARL13B, ARMC9, B9D1, CEP104, CEP120, CEP290, CEP41, CPLANE1, CSPP1, HYLS1, INPP5E, KATNIP, KIAA0586, MKS1, PIBF1, RPGRIP1L, TCTN1, TCTN2, TMEM216, TMEM237, TMEM67
